Gene set: thymus
Species: Homo sapiens
Database: Harmonizome dataset GeneRIF Biological Term Annotations
Description: A glandular structure of largely lymphoid tissue that functions especially in the development of the body's immune system, is present in the young of most vertebrates typically in the upper anterior chest or at the base of the neck, and tends to atrophy in the adult. (BRENDA Tissue and Enzyme Source Ontology, BTO_0001374)
Set type: biological term
Association: gene-biological term associations from literature-supported statements describing functions of genes
Measurement: association by literature curation

Genes (102):
CALCA PTGS2 PABPC1L APP IGF1 CGB3 PDGFRA CTSL LAMP2 TPT1 IL13 CXCR4 PDGFA PTPN22 CTNNB1 CD1D IGF1R HMMR FOXC1 CALCRL ADM CTCF KIF14 CORT LRRK1
LAMP1 CLEC16A IL2 NFKB1 FOXP3 NOTCH1 KLRK1 CELF2 BMPR1A TSPAN7 HBP1 CXCL12 CYP2U1 INS CCL19 EIF4B PTPRC CD4 IL7 FOXN1 IL18 SCARB1 AR HMGB1 CD7
GREM1 IFNG BAX IL17A TNF CCL17 TNFSF11 FLT1 KDR KLRB1 CTSV TSLP TP63 RAMP2 LHFPL1 CCND1 TRA CDKN1A CCNB1 ADAM10 GZMB AGER CD8A RASA1 CTLA4
LINS1 FAS MMP2 CDKN2A DNAJA1 CDH2 GLI1 AIFM3 PBX1 JMJD6 ARMC3 IGF2 DSG1 BCL2 AIRE TRB CXCL13 RAMP3 LRRK2 TRD IL4 POLD2 TSHR MMP9 CD226
BMP4 RUNX3
